dystonia 12
Homo sapiens, Alliance of Genome Resources disease annotations

A dystonia that is characterized by asymmetric dystonia and parkinsonism with abrupt onset in young adulthood that has material basis in autosomal dominant inheritance of heterozygous mutation in the gene encoding the alpha-3 subunit of the N,K-ATPase (ATP1A3) on chromosome 19q13.

Identifier: DOID:0090056
Synonyms: DYT12; rapid-onset dystonia-parkinsonism; RDP; TASK-SPECIFIC MOVEMENT DISORDER
Parent terms: is a autosomal dominant disease; is a dystonia
Evidence codes: IAGP association of genotype and phenotype; IEA electronic annotation

Associated genes (2):
- ATP1A3 (ATPase Na+/K+ transporting subunit alpha 3): implicated, IAGP PMID:25359261; IAGP | implicated via orthology, IEA based on atp1a3b (Dre)
- PLA2G6 (phospholipase A2 group VI): implicated, IAGP PMID:19087156
